GM1 gangliosidosis
Homo sapiens, Rat Genome Database disease ontology annotations

A gangliosidosis that is characterized by progressive destruction of nerve cells in the brain and spinal cord and that has material basis in mutations in the gene encoding beta-galactosidase-1 (GLB1) resulting in build up of GM1 ganglioside.

Identifier: DOID:3322
Synonyms: Beta-Galactosidase-1 (GLB1) Deficiency; beta galactosidase 1 deficiency; Beta Galactosidase 1 Deficiency Disease; beta Galactosidase Deficiency; Beta Galactosidosis; Deficiencies, GLB1
Parent terms: is a gangliosidosis
Child terms with annotated genes: GM1 gangliosidosis type 3 (1); GM1 gangliosidosis type 2 (1); GM1 gangliosidosis type 1 (3)
Evidence codes: EXP inferred from experiment; IAGP association of genotype and phenotype; ISO sequence orthology; ISS sequence or structural similarity

Genes annotated directly (1):
- GLB1 (galactosidase beta 1): EXP from CTD; IAGP from ClinVar; IAGP from ClinVar PMID:10338095; 37 more | treatment, ISO PMID:25964428

Further genes annotated to more specific terms (2):
CDH1, MSH6
